GO term: cytokine activity
Species: Macaca mulatta
Database: Gene Ontology annotations
Description: The activity of a soluble extracellular gene product that interacts with a receptor to effect a change in the activity of the receptor to control the survival, growth, differentiation and effector function of tissues and cells.
Identifier: GO:0005125
Parent terms: is a receptor ligand activity
Child terms with annotated genes: chemokine activity (54)
Aspect: molecular function
Evidence codes: IBA biological aspect of ancestor; IEA electronic annotation; ISS sequence or structural similarity

Genes annotated directly (7):
- CRLF1 (cytokine receptor like factor 1): contributes to, IEA | enables, IEA
- IL23A (interleukin 23 subunit alpha): enables, IEA | contributes to, IEA
- IL12B (interleukin 12B): contributes to, IBA; IEA
- TIMP1 (TIMP metallopeptidase inhibitor 1): enables, IEA; ISS
- BMP6 (bone morphogenetic protein 6): enables, IBA | contributes to, IEA
- IL12A (interleukin 12A): contributes to, IBA; IEA
- BMP2 (bone morphogenetic protein 2): enables, IBA; IEA | contributes to, IEA

Genes annotated directly: enables, IEA (32):
- TNFSF4 (TNF superfamily member 4)
- ALKAL1 (ALK and LTK ligand 1)
- IL17B (interleukin 17B)
- IFNA2 (interferon, alpha 2)
- IL17A (interleukin 17A)
- IL13 (interleukin 13)
- TNFSF13 (TNF superfamily member 13)
- CXCL8 (C-X-C motif chemokine ligand 8)
- EDN1 (endothelin 1)
- LIFR (LIF receptor subunit alpha)
- FLT3LG (fms related receptor tyrosine kinase 3 ligand)
- THPO (thrombopoietin)
- TNFSF18 (TNF superfamily member 18)
- IL25 (interleukin 25)
- CCL21 (C-C motif chemokine ligand 21)
- CD70 (CD70 molecule)
- ALKAL2 (ALK and LTK ligand 2)
- IL36RN (interleukin 36 receptor antagonist)
- IL17D (interleukin 17D)
- IL4 (interleukin 4)
- CNTFR (ciliary neurotrophic factor receptor)
- IL6ST (interleukin 6 cytokine family signal transducer)
- CCL1 (C-C motif chemokine ligand 1)
- TNFSF9 (TNF superfamily member 9)
- KITLG (KIT ligand)
- IFNE (interferon epsilon)
- VEGFA (vascular endothelial growth factor A)
- IL1RN (interleukin 1 receptor antagonist)
- TNFSF8 (TNF superfamily member 8)
- IL17F (interleukin 17F)
- TGFB2 (transforming growth factor beta 2)
- IL17C (interleukin 17C)

Genes annotated directly: enables, IBA; IEA (65):
- IL38 (interleukin 38)
- IL26 (interleukin 26)
- WNT2 (Wnt family member 2)
- TNFSF11 (TNF superfamily member 11)
- OSM (oncostatin M)
- WNT7A (Wnt family member 7A)
- IFNL3
- IL24 (interleukin 24)
- GDF10 (growth differentiation factor 10)
- LOC696117 (interferon lambda-3)
- IL1A (interleukin 1 alpha)
- IL3 (interleukin 3)
- LOC106995851 (interferon alpha-6)
- WNT1 (Wnt family member 1)
- LOC106994757 (interferon lambda-4)
- GDF2 (growth differentiation factor 2)
- IL31 (interleukin 31)
- GDF15 (growth differentiation factor 15)
- INHBC (inhibin subunit beta C)
- IL37 (interleukin 37)
- TNFSF14 (TNF superfamily member 14)
- IFNA10 (interferon, alpha 10)
- IL5 (interleukin 5)
- IL20 (interleukin 20)
- INHBA (inhibin subunit beta A)
- LOC711329 (interferon omega-1)
- TNFSF15 (TNF superfamily member 15)
- LTB (lymphotoxin beta)
- MSTN (myostatin)
- BMP4 (bone morphogenetic protein 4)
- IL7 (interleukin 7)
- LOC699676
- A0A1D5QMG0
- WNT5A (Wnt family member 5A)
- FAM3C (FAM3 metabolism regulating signaling molecule C)
- BMP3 (bone morphogenetic protein 3)
- CSF3 (colony stimulating factor 3)
- LIF (LIF interleukin 6 family cytokine)
- IL36G (interleukin 36 gamma)
- EDA (ectodysplasin A)
- IFNG (interferon gamma)
- IFNK (interferon kappa)
- LOC709755 (interferon alpha-8)
- LOC710751 (interferon alpha-4-like)
- LOC697008 (pyrroline-5-carboxylate reductase 2 pseudogene)
- SCG2 (secretogranin II)
- IL2 (interleukin 2)
- CSF2 (colony stimulating factor 2)
- IFNA13 (interferon, alpha 13)
- IL36B (interleukin 36 beta)
- TNFSF10 (TNF superfamily member 10)
- IL6 (interleukin 6)
- FASLG (Fas ligand)
- IFNB1 (interferon beta 1)
- LOC710568 (interferon alpha-4-like)
- LOC694631 (interferon alpha-1/13)
- NODAL (nodal growth differentiation factor)
- TGFB3 (transforming growth factor beta 3)
- NDP (norrin cystine knot growth factor NDP)
- IL1B (interleukin 1 beta)
- IL9 (interleukin 9)
- IL10 (interleukin 10)
- IFNL1 (interferon lambda 1)
- IL19 (interleukin 19)
- LOC710487 (interferon alpha-14)

Genes annotated directly: enables, IBA (37):
GDF7, AIMP1, BMP8B, WNT8B, GDF1, WNT16, WNT9A, GDF5, INHBB, WNT8A, WNT3, GDF11, WNT3A, BMP5, GDF9, WNT7B, MIF, FAM3A, WNT10B, BMP15, LTA, WNT5B, CTF1, FAM3D, IL22,
GDF6, WNT4, WNT9B, WNT11, WNT6, LOC718677, BMP7, WNT2B, WNT10A, BMP10, GDF3, INHA

Genes annotated directly: enables, IEA; IBA (12):
CD40LG, CSF1, EPO, IL15, IL16, IL18, IL33, IL36A, TGFB1, TNF, TNFSF12, TNFSF13B

Further genes annotated to more specific terms (51):
- C3 (complement C3)
- C5 (complement C5)
- CCL11 (C-C motif chemokine ligand 11)
- CCL13 (C-C motif chemokine ligand 13)
- CCL14 (C-C motif chemokine ligand 14)
- CCL15 (C-C motif chemokine ligand 15)
- CCL16 (C-C motif chemokine ligand 16)
- CCL17 (C-C motif chemokine ligand 17)
- CCL18 (C-C motif chemokine ligand 18)
- CCL19 (C-C motif chemokine ligand 19)
- CCL2 (C-C motif chemokine ligand 2)
- CCL20 (C-C motif chemokine ligand 20)
- CCL22 (C-C motif chemokine ligand 22)
- CCL23 (chemokine (C-C motif) ligand 23)
- CCL24 (C-C motif chemokine ligand 24)
- CCL25 (C-C motif chemokine ligand 25)
- CCL26 (C-C motif chemokine ligand 26)
- CCL27 (C-C motif chemokine ligand 27)
- CCL28 (C-C motif chemokine ligand 28)
- CCL3 (chemokine (C-C motif) ligand 3)
- CCL4L1 (chemokine (C-C motif) ligand 4-like 1)
- CCL5 (C-C motif chemokine ligand 5)
- CCL7 (C-C motif chemokine ligand 7)
- CCL8 (C-C motif chemokine ligand 8)
- CX3CL1 (C-X3-C motif chemokine ligand 1)
- CXCL1 (C-X-C motif chemokine ligand 1)
- CXCL10 (C-X-C motif chemokine ligand 10)
- CXCL11 (C-X-C motif chemokine ligand 11)
- CXCL12 (C-X-C motif chemokine ligand 12)
- CXCL13 (C-X-C motif chemokine ligand 13)
- CXCL14 (C-X-C motif chemokine ligand 14)
- CXCL16 (C-X-C motif chemokine ligand 16)
- CXCL17 (C-X-C motif chemokine ligand 17)
- CXCL3 (chemokine (C-X-C motif) ligand 3)
- CXCL6 (C-X-C motif chemokine ligand 6)
- CXCL9 (C-X-C motif chemokine ligand 9)
- LOC100423131 (lymphotactin)
- LOC100423954 (C-C motif chemokine 3-like 1)
- LOC100424064 (growth-regulated alpha protein-like)
- LOC100426537 (C-C motif chemokine 3-like)
- LOC100430627 (C-C motif chemokine 4)
- LOC114673087 (C-C motif chemokine 3-like 1)
- LOC701946 (C-X-C motif chemokine 5)
- LOC703390 (uncharacterized LOC703390)
- LOC714514 (complement C3)
- LOC721200 (complement C4-A)
- LOC723314
- PF4 (platelet factor 4)
- PF4V1 (platelet factor 4 variant 1)
- PPBP (pro-platelet basic protein)
- XCL1 (chemokine (C motif) ligand 1)
